fibroblast growth factor receptor signaling pathway
Caenorhabditis elegans, Gene Ontology annotations

The series of molecular signals generated as a consequence of a fibroblast growth factor receptor binding to one of its physiological ligands.

Identifier: GO:0008543
Synonyms: FGF receptor signaling pathway; FGF receptor signalling pathway; FGFR signaling pathway; fibroblast growth factor receptor signalling pathway
Parent terms: is a cell surface receptor protein tyrosine kinase signaling pathway; part of cellular response to fibroblast growth factor stimulus
Aspect: biological process
Evidence codes: IBA biological aspect of ancestor; IGI genetic interaction; IMP mutant phenotype

Genes annotated directly (5):
- egl-15 (Myoblast growth factor receptor egl-15;receptor protein-tyrosine kinase): involved in, IMP PMID:7585964; IBA
- unc-52 (Basement membrane proteoglycan;Basement membrane-specific heparan sulfate proteoglycan core protein;Ig-like domain-containing protein): involved in, IGI with egl-17 PMID:12654300
- let-756 (Protein let-756): involved in, IMP PMID:15115754; IBA
- rog-1 (IRS-type PTB domain-containing protein): involved in, IBA
- soc-2 (Leucine-rich repeat protein soc-2): involved in, IGI with egl-15 PMID:9618511
